Gene list: TM9SF1
Species: Homo sapiens
Database: Harmonizome dataset Pathway Commons Protein-Protein Interactions
Description: transmembrane 9 superfamily member 1.  (NCBI Entrez Gene Database, 10548)
Link: http://www.ncbi.nlm.nih.gov/gene/10548
Set type: interacting protein
Association: protein-protein associations from low-throughput or high-throughput protein-protein interaction data
Measurement: association by data aggregation

Genes (780):
ABI1, ABR, ACAP2, ACOT11, ACSF2, ACTN4, ADAM10, ADRM1, AGK, AHNAK, AIDA, AKT1S1, ALDH3A2, ANAPC7, ANKFY1, ANKRD11, ANXA1, ANXA11, ANXA2, ANXA3, ANXA4, ANXA5, ANXA6, ANXA7, ANXA9,
AP1G1, AP1M2, AP1S1, AP2A1, AP2A2, AP2B1, AP2M1, AP3B1, AP3D1, AP3M1, AP3S1, APPL2, ARAF, ARAP1, ARAP3, ARCN1, ARF1, ARF4, ARF6, ARFGEF1, ARFGEF2, ARFRP1, ARHGAP1, ARHGAP17, ARHGAP18,
ARHGAP35, ARHGAP8, ARHGEF1, ARHGEF10L, ARHGEF2, ARHGEF26, ARL1, ARL15, ARL2, ARL5A, ARL6IP1, ARL8A, ARL8B, ARMC10, ASAH1, ASPSCR1, ATG3, ATG5, ATG7, ATM, ATP12A, ATP5MF, ATP6V0A1, ATP6V0C, ATP6V0D1,
ATP6V1A, ATP6V1B1, ATP6V1B2, ATP6V1C1, ATP6V1C2, ATP6V1D, ATP6V1E1, ATP6V1G1, ATP6V1H, ATR, BAIAP2, BANF1, BAZ1A, BAZ1B, BCAP29, BCAP31, BCCIP, BET1, BIN1, BLOC1S1, BLOC1S2, BLOC1S4, BLOC1S5, BLOC1S6, BNIP1,
CAB39, CACYBP, CADPS2, CALM1, CALR, CANX, CASK, CCDC50, CCND1, CD63, CD9, CDC23, CDC42, CDC42BPB, CDC42BPG, CDC42SE2, CDC5L, CDIPT, CDK1, CDK11A, CDK4, CDK5, CDK5RAP3, CENPV, CFL1,
CHD3, CHD4, CHEK1, CHMP1A, CHMP1B, CHMP2A, CHMP2B, CHMP3, CHMP4B, CHMP5, CHMP6, CHP1, CIB1, CISD2, CKAP5, CLASP2, CLCN7, CLEC4M, CLN5, CLPB, CLTA, CLTC, CNN2, CNPY3, COG3,
COG4, COG5, COMMD3, COPB1, COPB2, COPE, COPG1, COPZ1, CPLX1, CPNE1, CPNE3, CPSF6, CSNK1A1, CSNK1D, CSNK2A2, CTNNB1, CTNND1, CTSA, CTSD, CUX1, DCTN2, DCTN3, DGKK, DGKQ, DIAPH1,
DIDO1, DNAJB12, DNAJC13, DNAJC5, DNM1L, DNM2, DNMBP, DOCK1, DOCK5, DOCK6, DOP1B, DST, DTNBP1, DUSP3, DYNC1H1, DYNC1I2, DYNC1LI1, DYNC1LI2, DYNLL1, DYNLRB1, ECSIT, EEF1A1, EGFR, EHD1, EHD4,
EIF2B1, EIF2B2, EIF2B3, EIF2B4, EIF2B5, EIF2D, ELMO3, EPB41L2, EPB41L5, EPHA2, EPHB2, EPS8, EPS8L2, EPS8L3, ERBB3, ERBIN, ERGIC1, ERGIC2, ERGIC3, ERLIN1, ERLIN2, EXOC1, EXOC2, EXOC3, EXOC4,
EXOC5, EXOC6, EXOC7, EXOC8, EXPH5, FAAH, FAHD1, FAM234A, FECH, FERMT1, FGD3, FGD4, FIG4, FLII, FLNB, FLOT1, FLOT2, FNBP1L, FOLH1, FRMPD3, FTH1, GAA, GADD45GIP1, GALC, GAPVD1,
GBA1, GBF1, GDI2, GGH, GIGYF2, GLYR1, GM2A, GNA11, GNAI1, GNAI2, GNAI3, GNAQ, GNAS, GNB1, GOLGA7, GOLIM4, GOLPH3, GOLPH3L, GOLT1B, GOPC, GOSR1, GOSR2, GPRC5A, GRB2, GRIPAP1,
GRTP1, GSK3B, GTPBP1, H2AC13, HAUS1, HAUS3, HAX1, HCFC1, HGS, HIP1, HIP1R, HLA-B, HLA-C, HNF4A, HOOK1, HOOK2, HSPA1B, HSPA8, HSPB1, HTT, ILK, ILKAP, IMPDH2, INPP5D, IPCEF1,
IQGAP1, IQGAP2, IQGAP3, IRAG1, IRAK2, IRF9, IST1, ITPK1, JAK1, KBTBD3, KHDRBS1, KIF11, KIF1A, KIF20B, KIF2A, KIF4A, KIF5B, KIFC1, KLC1, KLC2, KLC4, KNTC1, KRT10, LAMP1, LAMP2,
LAMTOR1, LAMTOR3, LANCL1, LEMD3, LGMN, LGR5, LIN7C, LMNA, LMO7, LONP1, LRBA, LRCH4, LRP10, LSG1, LYN, MAD2L1, MAP1S, MAP2K2, MAP2K3, MAP2K4, MAPK1, MAPK13, MAPK14, MAPK3, MAPK7,
MAPK8, MAPK8IP3, MAPKAPK2, MAPKAPK3, MAPRE1, MARK2, MCM2, MITD1, MME, MOB1B, MON2, MOSPD2, MRPL44, MRPS25, MTDH, MTHFD1, MTOR, MVB12A, MVP, MYH9, MYO1B, MYO1D, MYO3B, MYO6, MYO7B,
MYOF, NAAA, NAGLU, NAPA, NAPG, NCAPG, NCSTN, NDUFA10, NDUFA9, NDUFB4, NEDD1, NEK6, NEK9, NEU1, NF1, NF2, NHERF1, NIBAN2, NKIRAS2, NNT, NOLC1, NRAS, NRBP1, NSF, NSMCE3,
NUCKS1, NUDC, NUP50, OPA1, OSBP, OSBPL10, OSBPL11, OSBPL3, OSBPL8, OXSR1, P2RX7, PACSIN2, PCNA, PCTP, PCYOX1, PDCD4, PDCD6, PDCD6IP, PDIA5, PDS5A, PDS5B, PDZD8, PGAM5, PHB1, PHB2,
PHLDA2, PHLDA3, PICK1, PIK3C2B, PIK3R1, PIK3R4, PIN1, PITPNA, PITPNB, PITPNM1, PKN2, PKP4, PLA2G4A, PLA2G4B, PLBD1, PLEC, PLEK2, PLEKHA1, PLEKHA2, PLEKHA5, PLEKHA7, PLEKHF2, PLEKHG3, PLEKHH1, PLIN3,
PLS1, PMF1, POTEH, PPM1A, PPM1B, PPP1CA, PPP1CB, PPP1R7, PPP1R9B, PPP2CA, PPP2R1B, PPP2R2A, PPP4R3A, PPP5C, PPT1, PRAF2, PRKAA1, PRKAB1, PRKAG1, PRKAR2A, PRKCD, PRKDC, PSAP, PSEN1, PTK2,
PTK2B, PTP4A1, PTPN1, PTPN6, PTPN9, RAB10, RAB11B, RAB13, RAB14, RAB17, RAB18, RAB19, RAB1A, RAB1B, RAB20, RAB21, RAB22A, RAB23, RAB25, RAB2A, RAB33B, RAB35, RAB3GAP1, RAB3GAP2, RAB43,
RAB5A, RAB5B, RAB5C, RAB6A, RAB7A, RAB8A, RAB9A, RABAC1, RABEP1, RABL2A, RABL3, RABL6, RAC1, RACGAP1, RACK1, RALA, RALB, RAN, RANBP1, RANBP17, RANGAP1, RAP1A, RAP1GDS1, RAP2B, RAPGEF4,
RASL11A, RB1, RBM39, RBX1, REPS1, RHEB, RHOA, RHOF, RHOG, RHOT1, RHOT2, RIC8A, RIF1, RIMS1, RIN1, RINT1, RMND1, RNASEH1, ROCK1, RPL30, RPS10, RPS23, RPS6KA1, RPS6KA3, RPS6KA4,
RPS6KA5, RRAS, RRAS2, RSF1, RSU1, RTN3, RUFY1, RUVBL1, RUVBL2, S100A11, SACK1F, SACM1L, SAR1A, SCAMP1, SCAMP2, SCAMP3, SCAMP4, SCARB2, SCFD1, SCFD2, SCP2, SCYL1, SDF4, SEC22B, SEC23A,
SEC31A, SEC61A1, SEC61B, SEC61G, SEL1L, SELENBP1, SEPTIN10, SEPTIN11, SEPTIN14, SEPTIN2, SEPTIN7, SEPTIN8, SEPTIN9, SERPINA3, SFT2D2, SFT2D3, SGK3, SH2D3A, SH3BP1, SH3GL2, SH3GLB1, SH3GLB2, SHB, SHD, SIGMAR1,
SKP1, SLC16A1, SLC25A33, SLC30A9, SLC35F6, SMAD2, SMAD4, SMC1A, SMC2, SMC3, SMC4, SNAP23, SNAP29, SNAPIN, SNF8, SNPH, SNTB2, SNX1, SNX12, SNX13, SNX14, SNX15, SNX17, SNX2, SNX27,
SNX3, SNX4, SNX5, SNX6, SNX7, SNX8, SNX9, SPC25, SPECC1L, SPTBN1, SRSF11, SSR4, STAG1, STAM, STAMBPL1, STARD10, STARD5, STARD7, STAT1, STAT3, STAT5A, STAT5B, STAT6, STEAP3, STK38,
STK39, STOM, STOML2, STX12, STX16, STX17, STX18, STX3, STX4, STX5, STX7, STX8, STXBP2, STXBP3, SWAP70, SYK, SYNE2, SYNJ2BP, TACSTD2, TAGLN2, TAOK1, TAOK3, TAP1, TAP2, TBC1D1,
TBC1D10B, TBC1D15, TBC1D17, TBC1D4, TBC1D9B, TCOF1, TEC, TELO2, TFRC, TGFBRAP1, TJP1, TJP2, TLN1, TLN2, TMED1, TMED10, TMEM192, TMOD3, TMT1A, TNFAIP8, TNK1, TNPO1, TOM1, TP53BP2, TPX2,
TRAPPC3, TRAPPC4, TRAPPC5, TRIM24, TRIM28, TRRAP, TSC1, TSG101, TTC19, TTI1, TUBB8, TUBGCP2, TXLNA, TXLNG, UBAC2, UBC, UCHL3, UHRF1, ULK3, UNC93B1, URGCP, USE1, USH1C, USO1, USP8,
USP9X, UTRN, VAC14, VAMP3, VAMP7, VAMP8, VAPA, VAPB, VASP, VAV2, VDAC2, VIPAS39, VPS11, VPS16, VPS18, VPS25, VPS26A, VPS28, VPS29, VPS33A, VPS33B, VPS35, VPS36, VPS37B, VPS39,
VPS45, VPS4A, VPS4B, VPS51, VPS52, VRK1, VTA1, VTI1A, VTI1B, WASF2, WASH2P, WASHC2A, WASHC4, WASHC5, WASL, WDFY1, WDFY3, WLS, XPO4, XPO7, XPOT, XRCC5, YIF1A, YKT6, ZFPL1,
ZFYVE1, ZMPSTE24, ZW10, ZWILCH, ZWINT
